GO term: dolichol kinase activity
Species: Saccharomyces cerevisiae S288C
Database: Gene Ontology annotations
Description: Catalysis of the reaction: CTP + dolichol = CDP + dolichyl phosphate.
Identifier: GO:0004168
Parent terms: is a kinase activity; is a phosphotransferase activity, alcohol group as acceptor
Aspect: molecular function
Evidence codes: IBA biological aspect of ancestor; IEA electronic annotation; IGI genetic interaction; IMP mutant phenotype

Genes annotated directly (1):
- SEC59 (dolichol kinase): enables, IGI with UniProtKB:Q9UPQ8 PMID:12213788; IMP PMID:12213788; IMP PMID:2657387; IEA; 1 more
